Gene list: Alpha-Linolenic acid (HMDB01388)
Species: Homo sapiens
Database: Enrichr library HMDB Metabolites
Set type: enzymes and proteins linked to a metabolite
Resource: http://www.hmdb.ca/downloads

Genes (18):
BAAT, PLA2G4A, PLA2G4B, PLA2G10, PLA2G5, PLA2G2E, ACOT2, PLA2G3, ACOT8, ACOT4, PLA2G2D, PLA2G1B, PLA2G2F, PLA2G12B, ACOT7, FADS2, PLA2G2A, PLA2G6
